Organism: Homo sapiens
Source: Gene Ontology annotations
Aspect: biological process
Evidence codes: IDA direct assay

Genes annotated directly (3):
- G2E3 (G2/M-phase specific E3 ubiquitin protein ligase): involved in, IDA PMID:41094145
- RPA1 (replication protein A1): involved in, IDA PMID:27723717; IDA PMID:27723720
- RPA2 (replication protein A2): involved in, IDA PMID:27723717; IDA PMID:27723720

Further genes annotated to more specific terms (76):
CHAMP1, KNL1, WAPL, ZWILCH, TONSL, ZW10, KNTC1, ZMYND8, TPP1, CYREN, HTATSF1, H2BC11, RB1, BOD1, SLF1, RAD21, TINF2, TNKS, INTS6, PRDM16, SIRT6, TOPBP1, PINX1, SPDL1, TP53BP1,
XRCC4, MCM8, LEF1, HLTF, BRD2, SLF2, FAM47E, CHMP7, NBN, CDK1, MMS22L, PARP3, INTS8, LEMD2, IK, RAD17, H2AC4, SPIN1, ERCC6, TERF2IP, MSL2, HASPIN, AURKB, PARP1, MDC1,
TERF2, TNRC18, H2AX, BUB3, APLF, CTCF, PPHLN1, CENPA, ATRX, RCC2, MRNIP, PLK1, TASOR, MTBP, CBX5, UHRF1, IFFO1, MCM9, ESR1, RHNO1, ATR, ACD, XRCC5, H4C1, BRD3,
TNKS2

GO term: protein localization to chromosome
Any process in which a protein is transported to, or maintained at, a specific location on a chromosome.
Identifier: GO:0034502
Synonyms: protein localisation to chromosome
Parent terms: is a protein localization to organelle
Child terms with annotated genes: protein localization to chromosome, telomeric region (11); protein localization to chromatin (34); protein localization to chromosome, centromeric region (20); protein localization to condensed chromosome (13); protein localization to site of double-strand break (16)
